TG(22:0/20:3n6/18:1(9Z))
Homo sapiens, Harmonizome dataset HMDB Metabolites of Enzymes

Link: http://www.hmdb.ca/metabolites/HMDB46711
Set type: metabolite
Association: protein-metabolite associations by manual literature curation
Measurement: association by literature curation

Genes (34):
LIPE, LIPG, MOGAT3, MTTP, MOGAT1, CD36, LIPA, LIPF, APOC3, APOA4, APOE, CEL, CPT2, PNPLA3, CPT1B, DGAT2, CES1, CPT1A, P4HB, APOB, PNPLA4, APOA1, DGAT1, PLB1, APOA5,
PNLIPRP1, MGLL, SLC27A1, PNLIP, MOGAT2, PNLIPRP2, LPL, CETP, LIPC
